Gene list: PMC3526356-supp Jem.20121387 JEM 20121387 sm.pdf-51-ZNF678 ZNF678
Species: Homo sapiens
Database: Enrichr library Rummagene transcription factors
Study: PMC3526356
Set type: gene sets mined from supplementary tables of open-access papers
Resource: https://rummagene.com/

Genes (19):
ZNF732, ZNF879, ZNF718, ZSCAN18, ZNF595, ZNF728, ZNF90, ZNF709, ZW10, ZNF786, ZNF704, ZNF490, ZPLD1, ZNF726, ZSWIM2, ZSWIM6, ZNF117, ZNF716, ZNF708
